Set: ccl2
Organism: Homo sapiens
Source: Harmonizome dataset GeneRIF Biological Term Annotations
Set type: biological term
Association: gene-biological term associations from literature-supported statements describing functions of genes
Measurement: association by literature curation
chemokine (C-C motif) ligand 2. This gene is one of several cytokine genes clustered on the q-arm of chromosome 17. Chemokines are a superfamily of secreted proteins involved in immunoregulatory and inflammatory processes. The superfamily is divided into four subfamilies based on the arrangement of N-terminal cysteine residues of the mature peptide. This chemokine is a member of the CC subfamily which is characterized by two adjacent cysteine residues. This cytokine displays chemotactic activity for monocytes and basophils but not for neutrophils or eosinophils. It has been implicated in the pathogenesis of diseases characterized by monocytic infiltrates, like psoriasis, rheumatoid arthritis and atherosclerosis. It binds to chemokine receptors CCR2 and CCR4. [provided by RefSeq, Jul 2013] (NCBI Entrez Gene Database, 6347)

Genes (108):
ABCB1, ACE2, ACKR1, ACKR2, ADIPOQ, AKT1, APP, BCL6, BIRC5, C3, CCL11, CCL13, CCL17, CCL2, CCL20, CCL22, CCL24, CCL26, CCL3, CCL4, CCL5, CCL7, CCL8, CCR2, CCR5,
CD14, CD200, CD36, CD47, CD82, CEBPB, CSF1, CTSK, CX3CL1, CX3CR1, CXCL1, CXCL10, CXCL11, CXCL12, CXCL2, CXCL5, CXCL8, CXCL9, CXCR3, DEFB1, ELN, F2R, F3, FGF21, FPR1,
FPR2, FXYD5, HRH4, HYOU1, ICAM1, IFI27, IFNG, IGF1, IGF2, IL13, IL1B, IL22, IL6, IL6R, ITGAM, ITGAV, ITGB2, ITGB3, JUN, LOXL2, MAPK1, MAPK14, MAPK3, MIR107, MIR449A,
MMP1, MMP12, MMP14, MMP9, MTOR, NAMPT, NFKB1, PLCB1, PLCE1, POLB, PPARG, PRKAB1, PRKCA, PTPRC, RAC1, RARA, RARRES2, SAA1, SIRPA, SMN1, SNCG, SOD2, SREBF1, STAT3, TBXA2R,
TGFB1, TLR2, TLR4, TNF, TWIST1, VCAM1, VEGFA, ZXDC
